Organism: Homo sapiens
Source: Harmonizome dataset ChEA Transcription Factor Targets (part 1 of 2)
Set type: transcription factor
Association: target gene-transcription factor associations from low-throughput or high-throughput transcription factor functional studies
Measurement: association by data aggregation

Genes (3375):
AACS, AARS2, ABCA1, ABCB10, ABCB4, ABCB6, ABCB9, ABCC1, ABCC4, ABCG1, ABCG2, ABCG4, ABHD11, ABHD15, ABHD16A, ABHD17B, ABHD2, ABI1, ABI2, ABI3, ABL2, ABTB1, ACAA2, ACAD10, ACAP3,
ACBD6, ACCSL, ACER3, ACHE, ACKR1, ACKR2, ACKR3, ACLY, ACOD1, ACOT4, ACOT7, ACP5, ACSS1, ACSS2, ACTB, ACTG1, ACTL6A, ACTR8, ACVR1B, ACVRL1, ADAM10, ADAMTS4, ADAMTSL1, ADAMTSL5, ADAT1,
ADCK2, ADCY7, ADD1, ADD2, ADD3, ADGRE4P, ADGRE5, ADGRF1, ADGRG1, ADGRG2, ADGRG3, ADGRG5, ADIPOR1, ADISSP, ADK, ADM, ADORA3, ADPGK, ADRA2A, ADRB2, ADSS1, AFF3, AFG2A, AFG3L1P, AFG3L2,
AFTPH, AGAP2, AGBL5, AGFG1, AGO2, AGPAT1, AGPAT4, AGPAT5, AGRN, AHCTF1, AHDC1, AHI1, AHNAK, AICDA, AIP, AIRN, AK5, AK8, AKAP3, AKAP6, AKAP8L, AKAP9, AKIP1, AKR7A2, AKT1,
AKT2, AKTIP, ALAD, ALAS2, ALDH16A1, ALDH18A1, ALDH4A1, ALDH9A1, ALG1, ALG11, ALG14, ALG2, ALKBH4, ALKBH8, ALOX5AP, ALPL, AMD1P2, AMPD3, ANAPC11, ANAPC13, ANAPC4, ANGEL1, ANGPT1, ANKH, ANKHD1,
ANKRA2, ANKRD11, ANKRD13A, ANKRD13C, ANKRD16, ANKRD17, ANKRD26, ANKRD27, ANKRD37, ANKRD40, ANKRD6, ANKRD61, ANKRD9, ANO6, ANO7, ANP32A, ANTKMT, ANXA11, AP1M1, AP1M2, AP1S3, AP2A2, AP3B1, AP5M1, AP5S1,
APBB3, APC, APIP, APOA1, APOBEC3B, APOE, APOL6, AQP1, AQP11, AQP3, AQP4, AQP8, AQP9, ARF5, ARF6, ARFGAP1, ARFGAP3, ARHGAP15, ARHGAP21, ARHGAP25, ARHGAP39, ARHGAP45, ARHGAP6, ARHGDIA, ARHGEF1,
ARHGEF10L, ARHGEF12, ARHGEF2, ARHGEF28, ARHGEF37, ARID1B, ARID2, ARID3B, ARID5A, ARK2N, ARL1, ARL15, ARL3, ARL4A, ARL5B, ARL6IP1, ARL6IP6, ARL8A, ARL8B, ARMC2, ARMC5, ARMC9, ARPC1B, ARPC2, ARPC5,
ARPC5L, ARRB1, ARRB2, ARRDC2, ARRDC3, ARSG, ARVCF, AS3MT, ASAH1, ASAH2, ASAP1, ASB1, ASB17, ASB6, ASF1A, ASIC4, ASIP, ASNS, ASPRV1, ASTL, ASXL2, ATAD2B, ATF1, ATF2, ATF4,
ATG14, ATG16L1, ATG4C, ATG4D, ATG7, ATIC, ATMIN, ATP11B, ATP13A1, ATP13A2, ATP1A1, ATP1A2, ATP1B1, ATP2A3, ATP2B1, ATP2B4, ATP5F1A, ATP5F1B, ATP5IF1, ATP5MC3, ATP5MJ, ATP6V0A1, ATP6V0A2, ATP6V0C, ATP6V0E1,
ATP6V1C1, ATP6V1G2, ATP7A, ATP8B3, ATPAF1, ATPSCKMT, ATRAID, ATXN1, ATXN2, ATXN2L, ATXN7L1, AUNIP, AUP1, AVEN, AXIN1, AZIN1, B2M, B3GNT7, B4GALNT1, B4GALNT4, B4GALT1, B4GALT3, B4GALT5, B9D2, BAAT,
BACH1, BAG6, BAHCC1, BAHD1, BAIAP2, BAIAP2L2, BANP, BAP1, BAX, BAZ2A, BBC3, BBS10, BCAS3, BCCIP, BCL11A, BCL2L11, BCL2L13, BCLAF1, BCO2, BCOR, BDH1, BEND4, BFAR, BICDL1, BIN3,
BIRC3, BIRC5, BIRC6, BIVM, BKGD, BLM, BLOC1S1, BLOC1S4, BLTP3A, BLTP3B, BLVRA, BLVRB, BMP2, BMP2K, BMP4, BMP8A, BMPR1A, BMPR2, BNC1, BNIP1, BNIP3L, BNIP5, BOD1, BOLA1, BOLA3,
BORA, BPGM, BRCA1, BRCA2, BRD2, BRD7, BRICD5, BRPF3, BSG, BTAF1, BTBD1, BTG1, BTG2, BTNL9, BYSL, BZW1, C11orf58, C11orf71, C11orf91, C12orf56, C12orf57, C12orf60, C12orf71, C14orf119, C19orf44,
C1D, C1GALT1, C1orf21, C1orf35, C1orf52, C1orf74, C1QTNF9, C2CD2, C2CD3, C2orf76, C3orf18, C5orf24, C5orf52, C6orf120, C6orf62, C6orf89, C7orf25, C9orf40, C9orf50, CA2, CA9, CAB39, CABCOCO1, CABP1, CABYR,
CACNA2D2, CAGE1, CALHM2, CALM1, CALML4, CALR, CAMK1G, CAMK2B, CAMK2G, CAMKK2, CAMTA1, CAND1, CAP2, CAPN10, CAPN13, CAPN15, CAPN3, CAPN5, CAPRIN1, CAPZA1, CAPZA2, CAPZB, CARD10, CARHSP1, CARTPT,
CASP12, CASP3, CAT, CATSPERD, CATSPERG, CBFA2T3, CBX1, CBX3, CBX6, CBX7, CCDC112, CCDC12, CCDC127, CCDC137, CCDC183, CCDC186, CCDC30, CCDC51, CCDC57, CCDC59, CCDC71L, CCDC78, CCDC80, CCDC88C, CCDC9,
CCL22, CCL7, CCM2, CCNC, CCND3, CCNE1, CCNG2, CCNJ, CCNL1, CCNL2, CCNT2, CCR1, CCR10, CCR5, CCR7, CCR9, CCRL2, CCT3, CCT4, CCT7, CD164, CD226, CD24, CD244, CD28,
CD34, CD38, CD44, CD47, CD48, CD55, CD59, CD63, CD81, CD84, CD9, CDC20, CDC37L1, CDC42EP2, CDC42EP3, CDC42EP4, CDC42SE1, CDC6, CDCP1, CDCP2, CDH5, CDHR4, CDK10, CDK12, CDK13,
CDK17, CDK20, CDK4, CDK5RAP3, CDK6, CDKL1, CDKN1A, CDKN2D, CDS2, CDT1, CEACAM19, CEBPA, CEBPE, CECR2, CELA1, CELA3A, CENPU, CEP164, CEP20, CEP55, CEP68, CEP70, CEP83, CEP95, CERCAM,
CERS2, CERS4, CERS6, CERT1, CFAP298, CFAP418, CFAP45, CFAP70, CFL1, CFLAR, CGGBP1, CGN, CHAF1A, CHCHD1, CHCHD3, CHCHD7, CHD1, CHD3, CHEK2, CHKA, CHMP5, CHMP6, CHN1, CHPF, CHRAC1,
CHRM1, CHRNE, CHST1, CHST11, CHST12, CHST14, CHST15, CHSY1, CIBAR2, CIC, CILK1, CIMAP1B, CIMAP2, CIRBP, CIROZ, CISD2, CISH, CITED2, CITED4, CKLF, CKS2, CLASP1, CLASRP, CLCN4, CLDN10,
CLDN15, CLDN3, CLEC11A, CLEC1A, CLEC4D, CLEC4E, CLEC4G, CLEC5A, CLHC1, CLIC1, CLIC4, CLINT1, CLIP3, CLK2, CLK4, CLN5, CLP1, CLPB, CLPP, CLTA, CLTC, CLUH, CLVS1, CMAS, CMPK2,
CMTM6, CMTM7, CMTR1, CNBP, CNIH3, CNIH4, CNN2, CNN3, CNNM2, CNOT2, CNOT8, CNOT9, CNR1, CNR2, CNST, COA8, COASY, COG1, COG8, COL18A1, COL19A1, COL4A3, COLQ, COMMD7, COMMD9,
COMT, COMTD1, COP1, COPA, COPB2, COPG1, COPS7B, COPS9, COPZ1, COQ2, COQ9, CORO6, CORO7, COX11, COX17, COX20, COX4I1, COX4I2, COX5A, COX8BP, COXFA4, CPA6, CPEB2, CPNE7, CPOX,
CPT1A, CPT2, CR2, CRACR2A, CRADD, CRAMP1, CREB1, CREB3, CREB3L1, CREBZF, CREG1, CREG2, CREM, CRIP2, CRK, CRLF3, CRTAM, CRTC3, CRY2, CRYBA4, CRYBB1, CRYBG1, CS, CSF1R, CSF2RB,
CSF2RBP1, CSK, CSNK2B, CSRP1, CSTF2, CTBP1, CTDP1, CTNNB1, CTRB1, CTSB, CTSE, CTSF, CTTN, CTTNBP2, CUL4A, CUL5, CUL7, CUTA, CUTC, CUX1, CWF19L1, CX3CL1, CXCR3, CXCR4, CXCR5,
CXXC5, CYP20A1, CYP26B1, CYP4A11, CYREN, CYRIA, CYRIB, CYTH3, CYTH4, D2HGDH, DAAM1, DAB2IP, DAPK1, DAPK2, DAPK3, DAPP1, DARS1, DARS2, DAZAP1, DBNL, DCAF12, DCAF13, DCAF17, DCAF8, DCAKD,
DCK, DCLK2, DCLRE1B, DCP1B, DCT, DCTN6, DDAH2, DDC, DDHD1, DDIT3, DDIT4, DDR2, DDX11, DDX19A, DDX23, DDX39A, DDX39B, DDX3X, DDX41, DDX5, DDX50, DDX52, DDX54, DDX55, DDX59,
DDX6, DEF6, DELE1, DENND1A, DENND2C, DENND4B, DENND4C, DENND6A, DEPDC1B, DERL1, DGKZ, DHCR24, DHRS11, DHRS3, DHRS4, DHTKD1, DHX16, DHX8, DIAPH1, DIPK1A, DISC1, DIXDC1, DLG1, DLGAP4, DMAC2L,
DMRTA1, DMTN, DMXL1, DNAAF1, DNAAF19, DNAJA2, DNAJA3, DNAJA4, DNAJB1, DNAJB12, DNAJB2, DNAJB4, DNAJB8, DNAJB9, DNAJC11, DNAJC5, DNM2, DNTT, DOCK2, DOCK3, DOCK8, DOHH, DOK2, DPH7, DPM1,
DPP9, DR1, DRC8, DSCAM, DSCC1, DSN1, DTWD1, DTX2, DUS3L, DUSP1, DUSP2, DUSP28, DUSP4, DUSP5, DUSP6, DUSP8, DXO, DYNC1H1, DYNC2I2, DYNLL1, DYNLT1, DYNLT2B, DYNLT4, DYRK3, E2F4,
EAF1, EAPP, EBAG9, ECHDC3, ECI1, EDAR, EDC4, EDEM3, EEF1A1, EEF1B2, EEF1E1, EEF2, EFCAB14, EFCAB3, EFCC1, EFL1, EFNB2, EGFL7, EGFL8, EGLN1, EGLN3, EGR1, EHD1, EHD2, EHHADH,
EHMT1, EIF1, EIF2A, EIF2B3, EIF3B, EIF3H, EIF3J, EIF4A1, EIF4A2, EIF4A3, EIF4E2, EIF4ENIF1, EIF4G1, EIF4G2, EIF4G3, EIF5, EIF5A, EIF5B, EIPR1, ELAC2, ELF1, ELK3, ELK4, ELMO1, ELOF1,
ELP2, EMC7, EMC9, EMILIN1, EMILIN2, EML4, EMP3, ENC1, ENOPH1, ENTPD4, ENY2, EP300, EPB41L4A, EPB42, EPHA1, EPHA8, EPHB2, EPM2A, EPN1, EPOR, EPRS1, ERAL1, ERAP1, ERBB3, ERCC6L2,
ERF, ERG, ERGIC1, ERGIC3, ERI2, ERMAP, ERMARD, ERN1, ERP27, ERRFI1, ERVFRD-1, ESAM, ESYT2, ETFB, ETFRF1, ETNK1, ETV3, ETV6, EWSR1, EXO5, EXOC7, EXOSC3, EXOSC6, EXOSC7, EXT1,
EXTL3, EZH1, F11R, F2, F2R, F2RL2, F2RL3, FA2H, FAAP20, FABP12, FADD, FADS2, FADS3, FAF1, FAHD1, FAM110A, FAM110C, FAM117A, FAM120B, FAM133B, FAM13B, FAM162A, FAM181B, FAM20B, FAM220A,
FAM241A, FAM3C, FAM43A, FAM53A, FAM53B, FAM53C, FAM8A1, FAM91A1, FANCE, FANCF, FANCM, FARS2, FARSA, FAT1, FAU, FBH1, FBL, FBXL14, FBXL22, FBXL8, FBXO11, FBXO2, FBXO22, FBXO3, FBXO30,
FBXO42, FBXO46, FBXO48, FBXW2, FBXW5, FBXW7, FCMR, FCN1, FDFT1, FECH, FEM1A, FEM1C, FEN1, FERMT3, FEZ2, FGD3, FGD6, FGF2, FGFR1OP2, FHDC1, FHIT, FHL1, FHL3, FIG4, FIGNL1,
FKBP1A, FKBP8, FLI1, FLJ22184, FLNC, FLOT1, FLT1, FMNL1, FNDC5, FNDC8, FNIP1, FOS, FOSB, FOSL2, FOXB2, FOXO3, FRAT1, FRAT2, FRMD8, FRS2, FRYL, FTH1, FTL, FUBP1, FUCA2,
FURIN, FUS, FUT7, FUT8, FXR2, G3BP1, GABBR2, GADD45A, GADD45B, GADD45G, GALNS, GALNT10, GALNT17, GALNT2, GALNT6, GALR1, GAN, GANC, GAPDH, GAREM1, GARIN5A, GARRE1, GARS1, GAS5, GAS7,
GASK1B, GATA1, GATA2, GATAD2A, GBX2, GCHFR, GCLC, GCLM, GCNT1, GDA, GDF1, GDI1, GEM, GEMIN6, GET4, GFAP, GFI1B, GFOD1, GFPT1, GGA2, GGNBP2, GGTA1P, GHRHR, GIGYF2, GIMAP1,
GIMAP6, GIN1, GINS2, GIPC1, GIT1, GLIPR2, GLIS1, GLO1, GLP1R, GLRX, GLRX3, GLRX5, GLUL, GMPPA, GMPR, GNA11, GNA12, GNA13, GNAI2, GNAS, GNAT2, GNB1L, GNG2, GNPAT, GOLPH3,
GORAB, GORASP2, GP1BA, GP5, GP9, GPATCH2L, GPBAR1, GPBP1, GPBP1L1, GPC4, GPC5, GPR139, GPR146, GPR153, GPR155, GPR157, GPR26, GPR37L1, GPR6, GPR68, GPSM1, GPSM2, GPSM3, GPX1, GPX4,
GRAMD1C, GRAMD4, GRAP2, GRB10, GRB2, GRIK3, GRINA, GRK6, GRPEL1, GRTP1, GSDMA, GSDMC, GSDME, GSE1, GSK3A, GSK3B, GSKIP, GSTM5, GTF2A1, GTF2A2, GTF2B, GTF2F1, GTF2H3, GTF2H4, GTF2H5,
GTF2IRD2, GTF3C4, GTF3C5, GTF3C6, GTPBP1, GTPBP2, GTPBP4, GUCY2GP, GYPA, GYPC, GYS1, H1-0, H1-1, H1-2, H1-3, H1-4, H1-5, H2AC11, H2AC12, H2AC13, H2AC14, H2AC15, H2AC20, H2AC4, H2AC6,
H2AC7, H2AX, H2BC12, H2BC13, H2BC14, H2BC15, H2BC3, H2BC4, H2BC6, H2BC7, H2BP2, H3-3A, H3-3B, H3C1, H3C10, H3C11, H3C3, H3C4, H3C6, H3C7, H3C8, H4C1, H4C12, H4C14, H4C16,
H4C2, H4C3, H4C4, H4C6, H4C8, H4C9, HAAO, HACD2, HADH, HAGH, HAL, HAND1, HAND2, HAPSTR1, HARS2, HAUS5, HAVCR2, HBG2, HBP1, HBS1L, HCFC1R1, HCFC2, HCN2, HCST, HDAC11,
HDAC3, HDDC3, HDHD2, HEBP1, HECTD1, HECW1, HEMGN, HEMK2, HERC2, HERPUD1, HERPUD2, HES1, HES6, HEXIM1, HEXIM2, HGFAC, HGH1, HGS, HHEX, HIBCH, HIC2, HIF1A, HIF1AN, HILPDA, HINT1,
HIPK2, HIVEP1, HJURP, HJV, HK1, HLA-A, HLA-DOB, HLX, HM13, HMBS, HMCN1, HMG20A, HMGA1, HMGA2, HMGB1, HMGB2, HMOX2, HNF4G, HNRNPA0, HNRNPA2B1, HNRNPAB, HNRNPF, HNRNPH1, HNRNPH3, HNRNPL,
HNRNPUL2, HOMER1, HOMER3, HOPX, HP1BP3, HPD, HPF1, HRH2, HS1BP3, HS3ST3A1, HSBP1, HSF1, HSP90AA1, HSP90AB1, HSP90B1, HSPA12B, HSPA1B, HSPA4, HSPA5, HSPA8, HSPB1, HSPB9, HSPBP1, HSPE1, HTR2A,
HTR5BP, HTR6, HYAL2, HYI, HYOU1, HYPK, IBA57, ICA1, ICAM2, IDH2, IDI2, IER2, IER3, IER5, IER5L, IFFO1, IFIT1, IFNAR1, IFNAR2, IFNG, IFNGR2, IFRD1, IFRD2, IFT20, IFT57,
IGF1R, IGFBP4, IGFLR1, IGSF3, IKZF1, IKZF2, IL10RA, IL17B, IL17RA, IL18RAP, IL1R1, IL1R2, IL1RAP, IL33R, IL36R, IL40, IL6, IL6R, IL9R, ILF2, ILK, IMMT, IMP3, IMPDH2, INAFM1,
INCENP, ING1, ING5, INKA1, INKA2, INO80C, INPP5B, INPP5D, INPP5F, INSIG1, INSM1, INTS14, INTS6, INTS6L, INTS7, IP6K3, IPO11, IPO5, IPO7, IQGAP2, IQSEC1, IRAG1, IRAG2, IRF2, IRF2BP2,
IRF2BPL, IRGM, IRS2, IRX2, ISCU, ISG20, ISLR2, ISOC2, ITGA2B, ITGA4, ITGA5, ITGAL, ITGB1, ITGB2, ITGB3, ITGB7, ITLN1, ITM2B, ITPR1, ITPR2, ITPRID2, ITSN1, IVNS1ABP, IZUMO4, JAG2,
JAGN1, JAK1, JAK3, JARID2, JPH2, JPT2, JSRP1, JTB, JUN, JUNB, JUND, KANK1, KAT2A, KAT2B, KATNAL1, KATNIP, KAZALD1, KBTBD4, KBTBD7, KCNAB3, KCNB1, KCNC1, KCNE1, KCNG3, KCNJ14,
KCNN1, KCNN3, KCNN4, KCTD10, KCTD20, KCTD3, KCTD7, KDELR2, KDM2B, KDM3A, KDM3B, KDM5A, KDM5B, KDM7A, KDM8, KDR, KEAP1, KEL, KGD4, KHDC4, KIAA0232, KIAA0319L, KICS2, KIF17, KIF20B,
KIF21B, KIF22, KIF2A, KIF5B, KIRREL2, KISS1R, KIT, KLC1, KLC2, KLF1, KLF10, KLF11, KLF12, KLF13, KLF16, KLF5, KLF6, KLF7, KLF9, KLHDC1, KLHDC2, KLHDC3, KLHL12, KLHL21, KLHL22,
KLHL25, KLHL27, KLHL42, KLHL7, KLHL9, KLRB1, KMT2E, KMT5C, KNTC1, KPNA1, KPNB1, KRAS, KRCC1, KRTCAP2, KSR1, LACC1, LAMA5, LAMP1, LAMTOR3, LAPTM4A, LAPTM5, LARP1B, LARP4, LAT, LATS1,
LBH, LCOR, LCP2, LDB1, LDHA, LDHD, LDLR, LDLRAP1, LDOC1, LENG8, LENG9, LEO1, LEPROT, LFNG, LGALS3BP, LGMN, LGTN, LHX2, LIAS, LIF, LIMD2, LIMS1, LIN54, LIN9, LIPC,
LIPT1, LIPT2, LIX1, LKAAEAR1, LMBR1, LMNA, LMNB2, LMTK2, LOC100129361, LOC100505767, LOC101928991, LONP1, LPAR5, LPCAT1, LPCAT2, LPGAT1, LPIN1, LPIN2, LPL, LPO, LPXN, LRIG1, LRP11, LRP8, LRRC20,
LRRC24, LRRC25, LRRC41, LRRC59, LRRC8B, LRRC8C, LRRFIP2, LSM1, LSM2, LSM4, LSS, LST1, LTA, LTB, LTBP1, LTC4S, LUC7L, LUZP1, LY86, LYAR, LYL1, LYN, LYPD4, LYRM2, LYST,
LYVE1, LZTFL1, LZTS1, LZTS3, MACF1, MACROD1, MAEA, MAF1, MAFB, MAFK, MALAT1, MALSU1, MAN1A1, MAN2A1, MANBAL, MAP1LC3B, MAP2K2, MAP2K3, MAP2K7, MAP3K14, MAP3K2, MAP3K20, MAP3K3, MAP3K5, MAP3K6,
MAP4K2, MAP4K4, MAPDA, MAPK14, MAPK1IP1L, MAPK6, MAPKAPK2, MAPKAPK3, MAPRE1, MAPRE3, MAPT, MARCKSL1, MARK2, MARS2, MAT2A, MATN1, MATR3, MAVS, MAX, MBD2, MBNL1, MBOAT2, MC1R, MC3R, MCEE,
MCFD2, MCL1, MCM3AP, MCM4, MCM6, MCOLN1, MCPH1, MCRIP2, MCTS2, MCU, MDC1, MDH2, ME2, MEAF6, MED13L, MED20, MED21, MED29, MED6, MEF2C, MEF2D, MEGF10, MEGF11, MEMO1, METTL18,
METTL21A, MEX3B, MFF, MFSD11, MFSD12, MFSD2B, MGARP, MGAT1, MGAT2, MGAT4B, MGAT5, MGLL, MGME1, MGST2, MGST3, MIA2, MIB1, MICAL3, MICALL2, MICOS13, MICU3, MID1, MIDN, MIMS1, MIMS2,
MINDY3, MINDY4, MINPP1, MIOS, MIR142, MIR191, MIR21, MIR219A1, MIR23A, MIR26B, MIR339, MIR423, MIR511, MIR7-2, MIR762, MKNK1, MKNK2, MLEC, MLLT10, MLLT11, MMD, MN1, MNT, MOB1A, MOB1B,
MOB4, MOGS, MON1B, MORC3, MORN1, MPC1, MPC2, MPG, MPHOSPH8, MPO, MPP2, MPST, MPZ, MRC2, MRE11, MRGBP, MRM3, MROH7, MRPL1, MRPL11, MRPL12, MRPL2, MRPL23, MRPL28, MRPL30,
MRPL34, MRPL37, MRPL38, MRPL4, MRPL44, MRPL52, MRPL53, MRPL57, MRPL58, MRPL9, MRPS10, MRPS14, MRPS15, MRPS23, MRPS24, MRPS27, MRPS31, MRPS34, MRPS35, MRPS7, MRTFA, MRTO4, MS4A2, MSANTD1, MSH2

Gene set: TAL1
T-cell acute lymphocytic leukemia 1.  (NCBI Entrez Gene Database, 6886)
Link: http://www.ncbi.nlm.nih.gov/gene/6886
